# Trichorhinophalangeal syndrome type 1

Organism: Homo sapiens
Source: Enrichr library Rare Diseases AutoRIF Gene Lists
Set type: genes associated with a disease
Resource: https://amp.pharm.mssm.edu/geneshot/

Genes (39):
- KCNQ3 (potassium voltage-gated channel subfamily Q member 3)
- SOX21 (SRY-box transcription factor 21)
- RUNX2 (RUNX family transcription factor 2)
- SMAD1 (SMAD family member 1)
- EDAR (ectodysplasin A receptor)
- GAL (galanin and GMAP prepropeptide)
- FOSL1 (FOS like 1, AP-1 transcription factor subunit)
- IGF1 (insulin like growth factor 1)
- MVD (mevalonate diphosphate decarboxylase)
- TINAG (tubulointerstitial nephritis antigen)
- CDH1 (cadherin 1)
- MKI67 (marker of proliferation Ki-67)
- HBA2 (hemoglobin subunit alpha 2)
- IMP3 (IMP U3 small nucleolar ribonucleoprotein 3)
- PCDH9 (protocadherin 9)
- FOS (Fos proto-oncogene, AP-1 transcription factor subunit)
- RAD21 (RAD21 cohesin complex component)
- TBL1XR1 (TBL1X/Y related 1)
- KRT6C (keratin 6C)
- INS (insulin)
- PMEL (premelanosome protein)
- BAD (BCL2 associated agonist of cell death)
- STAT3 (signal transducer and activator of transcription 3)
- APC (APC regulator of Wnt signaling pathway)
- SHOX (SHOX homeobox)
- TYRP1 (tyrosinase related protein 1)
- DSC1 (desmocollin 1)
- VEGFA (vascular endothelial growth factor A)
- MBP (myelin basic protein)
- EXT1 (exostosin glycosyltransferase 1)
- ZEB2 (zinc finger E-box binding homeobox 2)
- PCDH20 (protocadherin 20)
- TRPS1 (transcriptional repressor GATA binding 1)
- EDA (ectodysplasin A)
- CTNNB1 (catenin beta 1)
- HLA-A (major histocompatibility complex, class I, A)
- PTGDS (prostaglandin D2 synthase)
- WIF1 (Wnt inhibitory factor 1)
- SACS (sacsin molecular chaperone)
